ruffle
Canis lupus familiaris, Gene Ontology annotations

Projection at the leading edge of a crawling cell; the protrusions are supported by a microfilament meshwork.

Identifier: GO:0001726
Parent terms: is a plasma membrane bounded cell projection; part of cell leading edge
Child terms with annotated genes: ruffle membrane (60)
Aspect: cellular component
Evidence codes: IBA biological aspect of ancestor; IEA electronic annotation; ISS sequence or structural similarity

Genes annotated directly (5):
- PODXL (podocalyxin like): located in, IEA; ISS
- NME2 (non-metastatic cells 2, protein (NM23B) expressed in): located in, ISS; IEA
- PDPN (podoplanin): located in, ISS
- ARHGAP18 (Rho GTPase activating protein 18): part of, IEA
- MYH9 (myosin heavy chain 9): located in, IEA; ISS

Genes annotated directly: located in, IEA (54):
RAB5A, RAB22A, CD2AP, MTM1, MKLN1, CYTH3, MTMR14, BAIAP2, NF2, SH2B2, PALLD, APPL1, PDGFRB, TNFRSF12A, ALS2, PLCG1, RAB40B, WASF2, RASA1, IQGAP1, CTTN, LIMA1, CSPG4, ROCK1, TRPM7,
SNX9, VIL1, FRMD4B, CAPG, ARAP1, AVIL, MTSS2, MEFV, RINL, FGD2, KIF18A, TLN1, NCKAP1, ARHGAP1, TLN2, EZR, NHERF1, APPL2, AIF1, TLR4, SAMSN1, C2CD5, CDK6, MYADM, FGD1,
MYO10, AMOT, DBNL, ATP6V1B2

Genes annotated directly: is active in, IBA | located in, IEA (9):
ASAP3, COBL, FSCN1, FSCN3, INPP5J, INPP5K, ITGB1BP1, MYO6, MYO9B

Further genes annotated to more specific terms (52):
- MACF1 (microtubule actin crosslinking factor 1)
- ARHGEF4 (Rho guanine nucleotide exchange factor 4)
- PSD3 (pleckstrin and Sec7 domain containing 3)
- PLEKHO1 (pleckstrin homology domain containing O1)
- PPP1R9B (protein phosphatase 1 regulatory subunit 9B)
- SPRY2 (sprouty RTK signaling antagonist 2)
- JCAD (junctional cadherin 5 associated)
- APC (APC regulator of WNT signaling pathway)
- EPS8L1 (EPS8 signaling adaptor L1)
- EPS8L2 (EPS8 signaling adaptor L2)
- PLCG2 (phospholipase C gamma 2)
- WWC1 (WW and C2 domain containing 1)
- PIP5K1A (phosphatidylinositol-4-phosphate 5-kinase type 1 alpha)
- RPS3 (ribosomal protein S3)
- ITGAV (integrin subunit alpha V)
- ERBB2 (erb-b2 receptor tyrosine kinase 2)
- EPS8L3 (EPS8 signaling adaptor L3)
- KCNN4 (potassium calcium-activated channel subfamily N member 4)
- ITGA5 (integrin subunit alpha 5)
- HIP1R (huntingtin interacting protein 1 related)
- PSD (pleckstrin and Sec7 domain containing)
- CIB2 (calcium and integrin binding family member 2)
- EGFR (epidermal growth factor receptor)
- FGR (FGR proto-oncogene, Src family tyrosine kinase)
- SYNJ2 (synaptojanin 2)
- TESC (tescalcin)
- MTMR9 (myotubularin related protein 9)
- SH3BGRL3 (SH3 domain binding glutamate rich protein like 3)
- PACSIN2 (protein kinase C and casein kinase substrate in neurons 2)
- ARHGEF2 (Rho/Rac guanine nucleotide exchange factor 2)
- CIB1 (calcium and integrin binding 1)
- FAM107A (family with sequence similarity 107 member A)
- THEM4 (thioesterase superfamily member 4)
- CIB3 (calcium and integrin binding family member 3)
- PACSIN1 (protein kinase C and casein kinase substrate in neurons 1)
- ITGB1 (integrin subunit beta 1)
- ADGRE2 (adhesion G protein-coupled receptor E2)
- EPS8 (EGFR pathway substrate 8, signaling adaptor)
- EPHA2 (EPH receptor A2)
- AIF1L (allograft inflammatory factor 1 like)
- MYO1C (myosin IC)
- PDXP (pyridoxal phosphatase)
- DLC1 (DLC1 Rho GTPase activating protein)
- PSD4 (pleckstrin and Sec7 domain containing 4)
- PSD2 (pleckstrin and Sec7 domain containing 2)
- DIAPH1 (diaphanous related formin 1)
- EPB41L5 (erythrocyte membrane protein band 4.1 like 5)
- RASGRP2 (RAS guanyl releasing protein 2)
- LOC484897 (adhesion G protein-coupled receptor E2-like)
- SH3YL1 (SH3 and SYLF domain containing 1)
- PTPRJ (protein tyrosine phosphatase receptor type J)
- PLA2G4F (phospholipase A2 group IVF)
